Gene set: SF295
Species: Homo sapiens
Database: Harmonizome dataset CCLE Cell Line Gene Mutation Profiles
Set type: cell line
Association: gene-cell line associations by mutation of gene in cell line
Measurement: gene mutation by hybrid capture sequencing

Genes (73):
ADAM28, AKAP12, AKAP9, ALPK2, ANAPC5, ARID1A, ASPH, AXL, BRDT, CACNB2, CDK11B, CDK14, CEP43, CHD8, CILK1, CLP1, CLTCL1, CNTN6, CTBP2, CXCL12, EIF4B, EP300, ETV1, FANCA, FBXO43,
FER, FGFR1, FGFR3, FMN2, FN1, FOXP1, GRIA3, GUCY2C, HEPH, HIF1A, HNF1A, ILK, ITPR1, ITPR2, KAT6B, KLK7, MAML3, MAP3K1, MAP3K14, MAPKAPK3, MECOM, NACA, NCAM1, NCOA3, NFIA,
NIPBL, NOTCH1, NPM1, NR1H2, NSD2, PAX3, PCDH15, PGR, PIK3C2G, PLD1, PRKCA, PRKDC, PTEN, RECQL4, RPS6KA1, SLC6A8, STK31, TAF15, TNK2, TP53, UBE2O, VEGFC, ZMYND10
